Disease: extrahepatic bile duct carcinoma
Species: Drosophila melanogaster
Database: Alliance of Genome Resources disease annotations
Description: A cholangiocarcinoma that arises from the extrahepatic bile ducts.
Identifier: DOID:4682
Synonyms: carcinoma of extrahepatic bile duct; extrahepatic bile duct cancer
Parent terms: is a cholangiocarcinoma
Child terms with annotated genes: extrahepatic bile duct adenocarcinoma (6)
Evidence codes: IEA electronic annotation

Associated genes (1):
- emb (embargoed): marker via orthology, IEA based on XPO1 (Hsa)

Further genes annotated to more specific terms (6):
caly, JhI-21, mnd, polybromo, Rac1, Rac2
